Organism: Homo sapiens
Source: Rat Genome Database disease ontology annotations
Evidence codes: EXP inferred from experiment; IAGP association of genotype and phenotype; IEP expression pattern; ISO sequence orthology

Genes annotated directly (57):
- PLAT (plasminogen activator, tissue type): EXP from CTD PMID:8763515
- SIRT1 (sirtuin 1): EXP from CTD PMID:37030624
- PLN (phospholamban): EXP from CTD PMID:14991071
- LINC01588 (long independently transcribed non-coding RNA 1588): EXP from CTD PMID:35258167
- ATM (ATM serine/threonine kinase): EXP from CTD PMID:24358288
- CTNNB1 (catenin beta 1): EXP from CTD PMID:29394407
- TNNT2 (troponin T2, cardiac type): EXP from CTD PMID:14618274
- ADCY5 (adenylate cyclase 5): EXP from CTD PMID:25193472
- F2 (coagulation factor II, thrombin): severity, IEP PMID:16122628
- ADRB2 (adrenoceptor beta 2): EXP from CTD PMID:25193472
- SIRT6 (sirtuin 6): EXP from CTD PMID:34713381
- NFE2L2 (NFE2 like bZIP transcription factor 2): EXP from CTD PMID:29353218
- PLPP3 (phospholipid phosphatase 3): EXP from CTD PMID:28982073
- ESRRA (estrogen related receptor alpha): ISO PMID:21825219
- VDAC1 (voltage dependent anion channel 1): EXP from CTD PMID:25488258
- NNMT (nicotinamide N-methyltransferase): disease progression, IEP PMID:29872082
- AMPD1 (adenosine monophosphate deaminase 1): susceptibility, IAGP PMID:15309698
- ITLN1 (intelectin 1): EXP from CTD PMID:23555749
- EPHX2 (epoxide hydrolase 2): EXP from CTD PMID:19834332
- NPPB (natriuretic peptide B): EXP from CTD PMID:16689991; ISO PMID:22071162
- IDH2 (isocitrate dehydrogenase (NADP(+)) 2): EXP from CTD PMID:27469509
- AGT (angiotensinogen): EXP from CTD PMID:24688123
- APOE (apolipoprotein E): IAGP PMID:15077085
- SOD2 (superoxide dismutase 2): EXP from CTD PMID:19293248
- CKM (creatine kinase, M-type): IEP PMID:12039490
- IGF2R (insulin like growth factor 2 receptor): EXP from CTD PMID:36462176
- MFF (mitochondrial fission factor): EXP from CTD PMID:23867156
- FAS (Fas cell surface death receptor): EXP from CTD PMID:11809923
- LEPR (leptin receptor): EXP from CTD PMID:35235096
- CSF3 (colony stimulating factor 3): EXP from CTD PMID:12926135
- MIR141 (microRNA 141): EXP from CTD PMID:34289745
- MIR761 (microRNA 761): EXP from CTD PMID:23867156
- PRKAA2 (protein kinase AMP-activated catalytic subunit alpha 2): EXP from CTD PMID:29753072
- ATP2A2 (ATPase sarcoplasmic/endoplasmic reticulum Ca2+ transporting 2): EXP from CTD PMID:21217071
- INS-IGF2 (INS-IGF2 readthrough): ISO from CTD PMID:29682576
- DKK3 (dickkopf Wnt signaling pathway inhibitor 3): EXP from CTD PMID:40262053
- CS (citrate synthase): treatment, ISO PMID:31403269
- ADORA1 (adenosine A1 receptor): ISO PMID:17211253
- NR3C2 (nuclear receptor subfamily 3 group C member 2): EXP from CTD PMID:21321305
- SLC9A3 (solute carrier family 9 member A3): ISO PMID:22031782
- MYH6 (myosin heavy chain 6): EXP from CTD PMID:31078745
- INS (insulin): EXP from CTD PMID:11872684
- PNPLA2 (patatin like domain 2, triacylglycerol lipase): EXP from CTD PMID:35218467
- PIK3CA (phosphatidylinositol-4,5-bisphosphate 3-kinase catalytic subunit alpha): EXP from CTD PMID:31025080
- FNDC5 (fibronectin type III domain containing 5): EXP from CTD PMID:30703374
- IL6 (interleukin 6): EXP from CTD PMID:16286589
- MIR125B2 (microRNA 125b-2): EXP from CTD PMID:29122578
- TLR4 (toll like receptor 4): EXP from CTD PMID:27442881
- CKB (creatine kinase B): IEP PMID:12039490
- CXCL12 (C-X-C motif chemokine ligand 12): EXP from CTD PMID:34310909
- CST3 (cystatin C): IEP PMID:19741512
- CAST (calpastatin): EXP from CTD PMID:34365571
- METTL14 (methyltransferase 14, N6-adenosine-methyltransferase non-catalytic subunit): EXP from CTD PMID:34648132
- DSP (desmoplakin): IAGP from ClinVar PMID:20400443
- ATP1A3 (ATPase Na+/K+ transporting subunit alpha 3): EXP from CTD PMID:18418421
- AKT1 (AKT serine/threonine kinase 1): EXP from CTD PMID:39477182
- RAC1 (Rac family small GTPase 1): EXP from CTD PMID:28710503

Further genes annotated to more specific terms (1):
PPARGC1A

Disease: left ventricular failure
A congestive heart failure that is characterized by dysfunction of the left ventricle, resulting insufficient delivery of blood to vital organs.
Identifier: DOID:0051064
Synonyms: left heart failure; left ventricular dysfunction; left ventricular dysfunctions
Parent terms: is a Ventricular Dysfunction
Child terms with annotated genes: Takotsubo Cardiomyopathy (1)
